Organism: Caenorhabditis elegans
Source: Alliance of Genome Resources disease annotations
Evidence codes: IEA electronic annotation

Associated genes (2):
- unc-63 (Acetylcholine receptor subunit alpha-type unc-63): implicated via orthology, IEA based on CHRNB2 (Hsa)
- unc-38 (Acetylcholine receptor subunit alpha-type unc-38): implicated via orthology, IEA based on CHRNB2 (Hsa)

Further genes annotated to more specific terms (3):
slo-2, acr-8, unc-29

Disease: autosomal dominant nocturnal frontal lobe epilepsy
A frontal lobe epilepsy that is characterized by autosomal dominant inheritance with childhood onset of clusters of brief nocturnal motor seizures with hyperkinetic or tonic manifestations.
Identifier: DOID:0060681
Synonyms: ADNFLE; autosomal dominant epilepsy; ENFL; FAMILIAL SLEEP-RELATED HYPERMOTOR EPILEPSY; nocturnal epilepsy, frontal lobe type; nocturnal frontal lobe epilepsy
Parent terms: is a autosomal dominant disease; is a frontal lobe epilepsy
Child terms with annotated genes: autosomal dominant nocturnal frontal lobe epilepsy 1 (4); autosomal dominant nocturnal frontal lobe epilepsy 3 (3); autosomal dominant nocturnal frontal lobe epilepsy 4 (3); autosomal dominant nocturnal frontal lobe epilepsy 5 (1)
